CCDC71L
Homo sapiens, miEAA, NPInter mature

microRNAs (16):
hsa-miR-106a-3p, hsa-miR-106b-3p, hsa-miR-17-3p, hsa-miR-20a-3p, hsa-miR-20b-3p, hsa-miR-30a-3p, hsa-miR-30b-3p, hsa-miR-30c-1-3p, hsa-miR-30d-3p, hsa-miR-30e-3p, hsa-miR-4458, hsa-miR-4500, hsa-miR-519d-3p, hsa-miR-526b-3p, hsa-miR-93-3p, hsa-miR-98-5p
